# establishment or maintenance of apical/basal cell polarity (GO:0035088)

Organism: Mus musculus
Source: miEAA, GO Annotations indirect mature

microRNAs (26):
- mmu-miR-10a-5p
- mmu-miR-10b-5p
- mmu-miR-1192
- mmu-miR-1195
- mmu-miR-1199-5p
- mmu-miR-124-3p
- mmu-miR-133a-3p
- mmu-miR-1912-3p
- mmu-miR-1934-5p
- mmu-miR-1a-3p
- mmu-miR-301b-3p
- mmu-miR-3089-5p
- mmu-miR-329-3p
- mmu-miR-330-5p
- mmu-miR-339-5p
- mmu-miR-340-5p
- mmu-miR-362-3p
- mmu-miR-466f-3p
- mmu-miR-466i-3p
- mmu-miR-495-3p
- mmu-miR-5099
- mmu-miR-5135
- mmu-miR-669f-3p
- mmu-miR-706
- mmu-miR-804
- mmu-miR-876-5p
